inviable cell following anaerobic growth
Schizosaccharomyces pombe, PomBase single-locus phenotype annotations

A cell phenotype observed in the vegetative growth phase of the life cycle in which a cell that is exposed to anaerobic conditions fails to grow upon being returned to aerobic conditions, and eventually dies.

Identifier: FYPO:0001165
Synonyms: inviable following anaerobic vegetative growth; lethal; cell following anaerobic growth
Parent terms: is a inviable cell; is a cellular physical quality phenotype during vegetative growth

Genes whose perturbation gives this phenotype (1):
- anc1 (ATP:ADP antiporter Anc1): anc1delta (deletion, cell growth assay) PMID:10082789
